Disease: nonphotosensitive trichothiodystrophy
Species: Homo sapiens
Database: Alliance of Genome Resources disease annotations
Description: A trichothiodystrophy characterized by absence of extreme sensitivity to UV radiation.
Identifier: DOID:0111867
Synonyms: ABHS; Amish Brittle Hair Brain Syndrome; Amish Brittle Hair Syndrome; BIDS; BIDS BRITTLE HAIR-IMPAIRED INTELLECT-DECREASED FERTILITY-SHORT STATURE SYNDROME; BIDS Syndrome
Parent terms: is a trichothiodystrophy
Child terms with annotated genes: nonphotosensitive trichothiodystrophy 4 (1); nonphotosensitive trichothiodystrophy 8 (1); nonphotosensitive trichothiodystrophy 9 (1); nonphotosensitive trichothiodystrophy 5 (1); nonphotosensitive trichothiodystrophy 7 (1); nonphotosensitive trichothiodystrophy 6 (1)
Evidence codes: IEA electronic annotation

Associated genes (3):
- TARS3 (threonyl-tRNA synthetase 3): implicated via orthology, IEA based on THS1 (Sce)
- TARS2 (threonyl-tRNA synthetase 2, mitochondrial): implicated via orthology, IEA based on THS1 (Sce)
- TARS1 (threonyl-tRNA synthetase 1): implicated via orthology, IEA based on THS1 (Sce)

Further genes annotated to more specific terms (5):
MPLKIP, GTF2E2, AARS1, RNF113A, MARS1
